GO term: MAP kinase phosphatase activity
Species: Arabidopsis thaliana
Database: Gene Ontology annotations
Description: Catalysis of the reaction: a phosphorylated MAP kinase + H2O = a MAP kinase + phosphate.
Identifier: GO:0033549
Synonyms: MAPK phosphatase activity
Parent terms: is a phosphoprotein phosphatase activity
Child terms with annotated genes: MAP kinase tyrosine/serine/threonine phosphatase activity (3); MAP kinase tyrosine phosphatase activity (3)
Aspect: molecular function
Evidence codes: IBA biological aspect of ancestor; IDA direct assay; IEA electronic annotation

Genes annotated directly (2):
- IBR5 (indole-3-butyric acid response 5): enables, IDA PMID:19000167; IEA; IBA
- MKP2 (MAPK phosphatase 2): enables, IDA PMID:17586809

Further genes annotated to more specific terms (3):
MKP1, PTP1, DSPTP1
